# ureter morphogenesis

Organism: Gallus gallus
Source: Gene Ontology annotations
Aspect: biological process
Evidence codes: IEA electronic annotation

The process in which the anatomical structures of the ureter are generated and organized. The ureter is a muscular tube that transports urine from the kidney to the urinary bladder.

Genes annotated directly (1):
- BMP4 (bone morphogenetic protein 4): involved in, IEA

Identifier: GO:0072197
Parent terms: is a animal organ morphogenesis; is a tube morphogenesis; part of ureter development
